Organism: Drosophila melanogaster
Source: Gene Ontology annotations
Aspect: cellular component
Evidence codes: IBA biological aspect of ancestor; IDA direct assay; IEA electronic annotation; IMP mutant phenotype; ISS sequence or structural similarity

Genes annotated directly (7):
- Dlc90F: part of, IBA; ISS PMID:16440056
- Dhc64C: part of, ISS; IBA
- btv (beethoven): part of, ISS; IBA
- sw (short wing): part of, IDA PMID:9774695; IEA; IBA
- ctp (cut up): part of, IDA PMID:8628263; IBA
- robl (roadblock): part of, IMP PMID:10402468; IEA; IBA
- Dlic: part of, IDA PMID:18799620; IEA; IBA

Genes annotated directly: part of, IBA (10):
- CG12836 (uncharacterized protein)
- robls54B (roadblock similar 54B)
- CG14763 (uncharacterized protein)
- CG16837 (uncharacterized protein)
- CG7276 (uncharacterized protein)
- Cdlc2
- CG5359 (uncharacterized protein)
- robl37BC (robl37BC)
- CG13074 (uncharacterized protein)
- CG10822 (uncharacterized protein)

Genes annotated directly: part of, IEA; IBA (13):
robl22E, SdicC, Sdic1, CG10834, CG15701, robl62A, Sdic2, CG31275, CG3769, SdicA, Sdic4, Sdic3, SdicB

GO term: cytoplasmic dynein complex
Any dynein complex with a homodimeric dynein heavy chain core that catalyzes movement along a microtubule. Cytoplasmic dynein complexes participate in many cytoplasmic transport activities in eukaryotes, such as mRNA localization, intermediate filament transport, nuclear envelope breakdown, apoptosis, transport of centrosomal proteins, mitotic spindle assembly, virus transport, kinetochore functions, and movement of signaling and spindle checkpoint proteins. Some complexes participate in intraflagellar transport. Subunits associated with the dynein heavy chain mediate association between dynein heavy chain and cargoes, and may include light chains and light intermediate chains.
Identifier: GO:0005868
Parent terms: is a dynein complex
